Set: toxic megacolon
Species: Homo sapiens
Database: Harmonizome dataset DISEASES Text-mining Gene-Disease Association Evidence Scores
Set type: disease
Association: gene-disease associations from automated text-mining of biomedical literature
Measurement: association by text-mining

Genes (19):
- SOCS7 (suppressor of cytokine signaling 7)
- TMC1 (transmembrane channel like 1)
- FLOT2 (flotillin 2)
- PFAS (phosphoribosylformylglycinamidine synthase)
- LCA10
- ATP12A (ATPase H+/K+ transporting non-gastric alpha2 subunit)
- ATP4A (ATPase H+/K+ transporting subunit alpha)
- SH3BP5 (SH3 domain binding protein 5)
- ALB (albumin)
- KCNMA1 (potassium calcium-activated channel subfamily M alpha 1)
- EDNRB (endothelin receptor type B)
- TAC1 (tachykinin precursor 1)
- RET (ret proto-oncogene)
- CRP (C-reactive protein)
- NOS2 (nitric oxide synthase 2)
- NTS (neurotensin)
- GUSB (glucuronidase beta)
- IL1RN (interleukin 1 receptor antagonist)
- IL1B (interleukin 1 beta)
